mitochondrial ribosomal large subunit rRNA binding
Rattus norvegicus, Gene Ontology annotations

Binding to a mitochondrial large ribosomal subunit RNA (LSU rRNA).

Identifier: GO:1990400
Synonyms: mitochondrial LSU rRNA binding
Parent terms: is a large ribosomal subunit rRNA binding
Aspect: molecular function
Evidence codes: IEA electronic annotation; ISO sequence orthology; ISS sequence or structural similarity

Genes annotated directly (4):
- Mterf4 (mitochondrial transcription termination factor 4): enables, ISS; IEA; ISO
- Rpusd4 (RNA pseudouridine synthase D4): enables, IEA; ISO
- Mtg2 (mitochondrial ribosome-associated GTPase 2): enables, ISO
- Nsun4 (NOP2/Sun RNA methyltransferase 4): enables, IEA; ISO
